ZNF516 (zinc finger protein 516)
Homo sapiens, ChEA3 tissue library, colon

Content: genes co-expressed with the factor in samples of this tissue

Co-expressed genes (300):
NOTCH2, INPP4A, CBL, JARID2, ZNF746, KDM4B, MEGF9, BCL6, AC013264.1, NIN, CREBBP, TMEM170B, ZNF236, HERC1, DOCK11, HIVEP2, DENND4A, ZBTB34, AGO4, ZCCHC2, TTYH2, ARL4C, WDFY3, FAM193A, SMCR8,
FAM117B, HIPK1, GRK3, ZNF609, TNKS2, BRD1, TNRC6C, BRAF, SLC25A44, SSH2, KAT6A, SMAD4, PCNX1, NAMPTP1, MYO9B, SNN, TLR6, AMPD2, C10orf105, TGFBR1, C9orf72, MAP3K1, CEP85L, MYCBP2, CREB5,
SIPA1L1, DNHD1, SLC12A6, BNIP2, AGO1, CLASP1, WNK1, ATXN7, SMCHD1, CASTOR3P, SERPINB9, BICD2, KDM6B, ZNF592, KDM6A, RP11-632K20.7, LILRA1, SNX18, CDH23, DENND5A, DAPK1, PIK3R5, XPO6, SAMHD1, OPRL1,
CD300LB, TET3, NME8, PIKFYVE, JMY, MYCL, ZNF106, OSBPL8, TLN1, GNAZ, EPG5, USP32, ZNF335, ZNF652, CHD8, NCOA3, RP11-848G14.5, MADD, CLEC7A, JMJD1C, SLC8A1, GAB2, ITGAX, KLHL2, CELF1,
SETD2, BOD1L1, AGTPBP1, SIRT1, FNBP1, RGS2, WDR26, ZSWIM6, DYRK1A, ATP6V1B2, LRRK2, MOB1B, NECAB2, MPEG1, ESYT2, CAP2P1, STK4, DENND3, PI4KA, KIF21B, KDM3A, NOTCH1, EMILIN2, WDFY4, MRTFA,
LYST, TIGD3, MORC3, HEATR5B, KDM5A, RASGRP4, ZNF117, NCKAP5L, RIC1, NBPF19, FBXO42, NCOA1, INPP5F, WDR37, SLC6A6, KLF12, NANOGP4, SNX27, TLR2, OSBPL11, NBPF14, LRRC4, HIPK3, PIK3CA, ITPR1,
PHF8, TSC1, AC125232.1, EZH1, STX16-NPEPL1, MOB3A, UBN1, DPYSL2, ZNF318, PPM1M, BAZ1A, IGF2R, TTC21A, MAP3K3, MAML1, ZNF316, SAMTOR, MS4A14, PREX1, KDM2B, BACH1, GID4, IQSEC1, RLF, TLE4,
RASSF2, ZNF319, MECP2, TECPR2, CNTRL, C5AR1, KIDINS220, ITPKB, RAP2B, MARK3, NSD3, HECTD4, KIF1B, IGF1R, TMEM121B, PURB, SH2B3, NSD1, HIVEP3, HECA, FAM13B, CDK13, JAML, KANSL1, NFIL3,
RCOR1, NR4A3, ZRANB1, RFX7, PRMT9, FLT3, NBPF10, MTMR1, STAT5B, EXOC8, ITGAM, MBP, ZBED6, TRIM23, MTMR9, CDKN2D, WDR47, KDM5C, MAP3K4, HIVEP1, TENT4B, PBX2, GPR183, PLXNC1, PDE7A,
KLHL22, CCDC88A, RUFY3, PIP4K2B, TLR8, DCAF5, SBF1, RAF1, RP11-274B21.1, KDM3B, HLA-DRB4, EP300, PRAM1, PANX2, LCP1, AP5B1, TRIM33, GCNT7, ZCCHC7, CAMSAP1, FCGR2C, RPL32P1, BRD10, RP11-206L10.2, CD33,
ZDHHC18, MRPL37P1, RAD54L2, GATAD2B, HRH2, CD83, NPHP4, DOCK2, TBL1X, P2RY13, CD101, SDE2, NPIPB6, RAB3D, OBSCN, SETX, RFX3, PBX3, PLEKHO2, FCER1A, PHF21A, RPS16P5, MED13L, ZDHHC17, ALKBH5,
KLF3P1, ADGRE3, NACC2, RELT, NCKAP1L, WDR7, MAPK1, RPL4P6, GPR132, DISC1, MBNL1, TAF3, BTAF1, MAN2A2, ARHGEF6, USP24, PDLIM1P4, SPATA13, PIP4K2A, RP11-456P18.2, ZBTB18, FAM53B, YY1AP1, UVRAG, ATG2A
